Organism: Mus musculus
Source: Mouse Genome Informatics, Mammalian Phenotype annotations of single-gene genotypes

Genes whose perturbation gives this phenotype (10):
- Kl (klotho): Kl<kl>/Kl<kl> PMID:9363890
- Prokr2 (prokineticin receptor 2): Prokr2<tm1Api>/Prokr2<tm1Api> PMID:16537498
- Fshr (follicle stimulating hormone receptor): Fshr<tm1Mha>/Fshr<tm1Mha> PMID:10803590; Fshr<tm1Saco>/Fshr<tm1Saco> PMID:11089565
- Cdk2 (cyclin dependent kinase 2): Cdk2<tm1Kald>/Cdk2<tm1Kald> PMID:14561402
- seb (seborrheic dermatitis): seb/seb PMID:7830374
- Lhx9 (LIM homeobox protein 9): Lhx9<tm1Lmgd>/Lhx9<tm1Lmgd> PMID:10706291
- Cdkn1c (cyclin dependent kinase inhibitor 1C): Cdkn1c<tm1.1(Cdkn1b*)Kei>/Cdkn1c<+> PMID:19276117; Cdkn1c<tm1Kat>/Cdkn1c<+> PMID:19276117
- Npc1 (NPC intracellular cholesterol transporter 1): Npc1<m1N>/Npc1<m1N> PMID:15105438
- Cyp7b1 (cytochrome P450, family 7, subfamily b, polypeptide 1): Cyp7b1<tm1Lth>/Cyp7b1<tm1Lth> PMID:15710898
- Apc (APC, WNT signaling pathway regulator): Apc<Min>/Apc<+> PMID:11215675

Phenotype: uterus atrophy
acquired diminution of the size of the uterus associated with wasting as from death and reabsorption of cells, diminished cellular proliferation, decreased cellular volume, pressure, ischemia, malnutrition, reduced function or malfunction, or hormonal changes
Identifier: MP:0004894
Synonyms: metra atrophy; metral atrophy; uterine atrophy
Parent terms: is a small uterus
